Disease: omodysplasia 1
Species: Xenopus laevis
Database: Alliance of Genome Resources disease annotations
Description: An omodysplasia that is characterized by severe congenital micromelia with shortening and distal tapering of the humeri and femora to give a club-like appearance and that has material basis in homozygous or compound heterozygous mutation in the GPC6 gene on chromosome 13q32.
Identifier: DOID:0080844
Synonyms: Congenital Micromelic Dysplasia with Dislocation of Radius; GPC6-RELATED CONDITION; Micromelic dysplasia dislocation of radius; OMOD1; omodysplasia (Maroteaux); omodysplasia, autosomal recessive
Parent terms: is a autosomal recessive disease; is a omodysplasia
Evidence codes: IEA electronic annotation

Associated genes (2):
- gpc6.L (glypican 6 L homeolog): implicated via orthology, IEA based on GPC6 (Hsa)
- gpc6.S (glypican 6 S homeolog): implicated via orthology, IEA based on GPC6 (Hsa)
